# alpha-1,3-mannosyltransferase activity

Organism: Saccharomyces cerevisiae S288C
Source: Gene Ontology annotations
Aspect: molecular function
Evidence codes: IBA biological aspect of ancestor; IGI genetic interaction; IMP mutant phenotype; ISS sequence or structural similarity

Catalysis of the transfer of a mannose residue to an oligosaccharide, forming an alpha-(1->3) linkage.

Genes annotated directly (5):
- ALG2 (GDP-Man:Man(1)GlcNAc(2)-PP-dolichol alpha-1,3-mannosyltransferase): enables, IBA
- MNN1 (alpha-1,3-mannosyltransferase MNN1): enables, IMP PMID:8146181; IBA
- MNT2 (alpha-1,3-mannosyltransferase MNT2): enables, IGI with MNT3 PMID:10521541; IMP PMID:10521541; IBA
- MNT3 (alpha-1,3-mannosyltransferase MNT3): enables, IGI with MNT2 PMID:10521541; IMP PMID:10521541; IBA
- MNT4 (putative alpha-1,3-mannosyltransferase): enables, IBA; ISS PMID:10521541

Further genes annotated to more specific terms (1):
ALG3

Identifier: GO:0000033
Parent terms: is a mannosyltransferase activity
Child terms with annotated genes: GDP-Man:Man(1)GlcNAc(2)-PP-Dol alpha-1,3-mannosyltransferase activity (1); dol-P-Man:Man(5)GlcNAc(2)-PP-Dol alpha-1,3-mannosyltransferase activity (1)
